Disease: hypogonadotropic hypogonadism
Species: Mus musculus
Database: Rat Genome Database disease ontology annotations
Description: A hypogonadism characterized by a impaired signalling by gonadotrpin relasing hormone.
Identifier: DOID:0090070
Synonyms: CONGENITAL HYPOGONADOTROPIC HYPOGONADISM; congenital idiopathic hypogonadotropic hypogonadism; hypogonadotropic hypogonadism with or without anosmia; hypogonadotropism; isolated congenital gonadotropin deficiency
Parent terms: is a hypogonadism
Child terms with annotated genes: hypogonadotropic hypogonadism 11 with or without anosmia (3); hypogonadotropic hypogonadism 12 with or without anosmia (2); hypogonadotropic hypogonadism 13 with or without anosmia (1); hypogonadotropic hypogonadism 8 with or without anosmia (1); hypogonadotropic hypogonadism 15 with or without anosmia (1); hypogonadotropic hypogonadism 18 with or without anosmia (1); hypogonadotropic hypogonadism 7 with or without anosmia (27); hypogonadotropic hypogonadism 17 with or without anosmia (1); hypogonadotropic hypogonadism 16 with or without anosmia (1); hypogonadotropic hypogonadism 22 with or without anosmia (1); hypogonadotropic hypogonadism 20 with or without anosmia (1); hypogonadotropic hypogonadism 2 with or without anosmia (2); hypogonadotropic hypogonadism 5 with or without anosmia (2); hypogonadotropic hypogonadism 9 with or without anosmia (1); hypogonadotropic hypogonadism 6 with or without anosmia (1); hypogonadotropic hypogonadism 14 with or without anosmia (1); hypogonadotropic hypogonadism 24 without anosmia (1); hypogonadotropic hypogonadism 10 with or without anosmia (1); hypogonadotropic hypogonadism 19 with or without anosmia (1); hypogonadotropic hypogonadism 23 with or without anosmia (1); hypogonadotropic hypogonadism 21 with or without anosmia (1); Gordon Holmes syndrome (2); Kallmann syndrome (11); Hypogonadotropic Hypogonadism 25 with Anosmia (1); BDV Syndrome (1); Hypogonadotropic Hypogonadism 26 with or without Anosmia (1); Hypogonadotropic Hypogonadism 27 without Anosmia (2)
Evidence codes: IAGP association of genotype and phenotype; ISO sequence orthology

Genes annotated directly (33):
- Il17rd (interleukin 17 receptor D): ISO from ClinVar PMID:25741868
- Pnpla6 (patatin-like phospholipase domain containing 6): ISO from ClinVar PMID:25033069
- Klb (klotho beta): ISO from ClinVar PMID:28492532
- Nr5a1 (nuclear receptor subfamily 5, group A, member 1): IAGP from MouseDO
- Foxa2 (forkhead box A2): ISO from ClinVar PMID:25741868
- Igsf1 (immunoglobulin superfamily, member 1): ISO from ClinVar PMID:25741868
- Nhlh2 (nescient helix loop helix 2): ISO from ClinVar PMID:25741868
- Prokr2 (prokineticin receptor 2): ISO from ClinVar PMID:16537498
- Gli2 (GLI-Kruppel family member GLI2): ISO from ClinVar PMID:25741868
- Wdr11 (WD repeat domain 11): ISO from ClinVar PMID:25741868
- Otud4 (OTU domain containing 4): ISO from ClinVar PMID:25741868
- Gnrhr (gonadotropin releasing hormone receptor): ISO from ClinVar PMID:10999776
- Alk (anaplastic lymphoma kinase): IAGP from MouseDO
- Plxna3 (plexin A3): ISO from ClinVar PMID:25741868
- Spry4 (sprouty RTK signaling antagonist 4): ISO from ClinVar PMID:25741868
- Hs6st1 (heparan sulfate 6-O-sulfotransferase 1): ISO from ClinVar PMID:21700882
- Pou6f2 (POU domain, class 6, transcription factor 2): ISO from ClinVar PMID:25741868
- Axl (AXL receptor tyrosine kinase): ISO from ClinVar PMID:25741868
- Tac2 (tachykinin 2): ISO from ClinVar PMID:16199547
- Emx2 (empty spiracles homeobox 2): ISO from ClinVar PMID:25741868
- Tacr3 (tachykinin receptor 3): ISO from ClinVar PMID:20194706
- Gnrh1 (gonadotropin releasing hormone 1): ISO from ClinVar PMID:19567835
- Polr3b (polymerase (RNA) III (DNA directed) polypeptide B): ISO from ClinVar PMID:22036172
- Sox11 (SRY (sex determining region Y)-box 11): ISO from ClinVar PMID:25741868
- Kiss1r (KISS1 receptor): ISO from ClinVar PMID:25741868
- Prok2 (prokineticin 2): ISO from ClinVar PMID:17054399
- Sin3a (SIN3 transcription regulator family member A): ISO from ClinVar PMID:25741868
- Sema3f (sema domain, immunoglobulin domain (Ig), short basic domain, secreted, (semaphorin) 3F): ISO from ClinVar PMID:25741868
- Fgf8 (fibroblast growth factor 8): ISO from ClinVar PMID:25741868
- Lgr4 (leucine-rich repeat-containing G protein-coupled receptor 4): ISO from ClinVar PMID:25741868
- Lhb (luteinizing hormone beta): ISO from ClinVar PMID:28492532
- Fgfr1 (fibroblast growth factor receptor 1): ISO from ClinVar PMID:11297579
- Chd7 (chromodomain helicase DNA binding protein 7): ISO from ClinVar PMID:25741868

Genes annotated directly: ISO from ClinVar (4):
- Bbip1 (BBSome interacting protein 1)
- Ccdc141 (coiled-coil domain containing 141)
- Lepr (leptin receptor)
- Nlgn3 (neuroligin 3)

Further genes annotated to more specific terms (17):
Arhgap35, Cpe, Dusp6, Fezf1, Fgf17, Flrt3, Fshb, Kiss1, Man2c1, Ndnf, Nsmf, Rnf216, Sema3a, Sema3e, Sox10, Sra1, Tcf12
